protein modification process
Dictyostelium discoideum, Gene Ontology annotations

The covalent alteration of one or more amino acids occurring in proteins, peptides and nascent polypeptides (co-translational, post-translational modifications). Includes the modification of charged tRNAs that are destined to occur in a protein (pre-translation modification).

Identifier: GO:0036211
Synonyms: cellular protein modification process; process resulting in protein modification; protein modification
Parent terms: is a protein metabolic process; is a macromolecule modification
Child terms with annotated genes: protein phosphorylation (27); protein lipidation (1); protein deglycosylation (1); protein alkylation (1); protein dealkylation (1); protein histidyl modification to diphthamide (12); protein nucleotidylation (1); peptidyl-arginine modification (1); peptidyl-lysine modification (14); peptidyl-methionine modification (1); protein-FAD linkage (1); protein prenylation (6); N-terminal protein amino acid modification (2); protein acylation (2); post-translational protein modification (197)
Aspect: biological process
Evidence codes: ISS sequence or structural similarity

Genes annotated directly (3):
- ube2m (NEDD8-conjugating enzyme): involved in, ISS
- manA (hypothetical protein): acts upstream of or within, ISS
- adprh (ADP-ribosylarginine hydrolase): involved in, ISS

Further genes annotated to more specific terms (250):
adprt1A, adprt1B, agtA, ak1, anapc1, anapc10, anapc11, anapc2, anapc3, anapc4, anapc5, anapc6, anapc7, anapc8, atg7, atr1, bre1, bud32, cand1, cblA-1, cblA-2, cdc20, cdc26, cdh1, cdk10,
cdk11, cdk8, clkA, cnrK, CSN1, CSN2, CSN6, CSN7, CSN8, ctu1, ctu2, culA, culB, culC, culD, culE, DDB_G0267886, DDB_G0268162, DDB_G0268546, DDB_G0268872, DDB_G0269050, DDB_G0269484, DDB_G0269486, DDB_G0269646, DDB_G0269726,
DDB_G0270014, DDB_G0270130, DDB_G0270200, DDB_G0270416, DDB_G0270580, DDB_G0271348, DDB_G0271726, DDB_G0271798, DDB_G0271956, DDB_G0272196, DDB_G0272202, DDB_G0273145, DDB_G0273381, DDB_G0273449, DDB_G0273577, DDB_G0273599, DDB_G0273643, DDB_G0274207, DDB_G0274743, DDB_G0274795, DDB_G0274827, DDB_G0275145, DDB_G0275171, DDB_G0275415, DDB_G0275581,
DDB_G0276047, DDB_G0276527, DDB_G0276815, DDB_G0277047, DDB_G0277051, DDB_G0277075, DDB_G0277577, DDB_G0278049, DDB_G0278075, DDB_G0278373, DDB_G0278765, DDB_G0278981, DDB_G0279003, DDB_G0279263, DDB_G0280089, DDB_G0280091, DDB_G0280143, DDB_G0280347, DDB_G0280457, DDB_G0280603, DDB_G0281181, DDB_G0281183, DDB_G0281369, DDB_G0281595, DDB_G0281657,
DDB_G0281777, DDB_G0281833, DDB_G0281929, DDB_G0282161, DDB_G0282185, DDB_G0282391, DDB_G0282441, DDB_G0282463, DDB_G0282947, DDB_G0283193, DDB_G0283425, DDB_G0283475, DDB_G0283667, DDB_G0283737, DDB_G0283893, DDB_G0283939, DDB_G0284325, DDB_G0284381, DDB_G0284599, DDB_G0284661, DDB_G0285063, DDB_G0285333, DDB_G0285763, DDB_G0286289, DDB_G0286481,
DDB_G0286511, DDB_G0287107, DDB_G0287153, DDB_G0287171, DDB_G0287221, DDB_G0287799, DDB_G0287859, DDB_G0288093, DDB_G0288345, DDB_G0288381, DDB_G0288473, DDB_G0288683, DDB_G0288697, DDB_G0289341, DDB_G0289557, DDB_G0290547, DDB_G0291011, DDB_G0291199, DDB_G0291612, DDB_G0292046, DDB_G0292128, DDB_G0292290, DDB_G0292354, DDB_G0292642, DDB_G0292744,
DDB_G0293212, DDB_G0293946, DDB_G0294380, DG1039, dph1, dph2, dph3, dph4, dph5, dst1, dst3, dst4, ercc8, fntA, fntB, fpaA, fpaB-1, fpaB-2, ifkB, ireA, med8, mhkD, mip1-1, mip1-2, modA,
mrkB, nae1, nat5, nedd8, nedd8l1, nedd8l2, nmt, nosA, pakE, pakF, pakG, pakH-1, pakH-2, pARTg, pex10, pex12, pex2, pex4, ppil2, ppme1, prmt1, prp19, rabggta, rabggtb, rad18,
rad6, rbrA, rbx1, repE, rio1, rio2, rnf160, sae1, senp8, snfA, svkA, tssc1, uae1, uba2, uba5, ubc9, ubcB, ube1c, ube2c, ube2n, ube2s, ube2v, ube2w, ube3a, ubpA,
ubpB, ubqA, ubqB, ubqC, ubqD, ubqF, ubqG, ubqH, ubqI, ubqJ, ubqN, ubqO, ubr7, uch2, ufc1, ufm1, usp12, usp14, usp39, usp40, usp7, vps15, wdr24, wdr85, yod1
